Organism: Mus musculus
Source: miEAA, miRTarBase mature

microRNAs (3):
- mmu-let-7b-5p
- mmu-miR-17-5p
- mmu-miR-30e-5p

microRNA set: Gpr63
